Phenotype: Decreased circulating ferritin concentration
Species: Homo sapiens
Database: Human Phenotype Ontology gene annotations
Description: Abnormally reduced concentration of ferritin, a ubiquitous intracellular protein that stores iron, in the blood.
Identifier: HP:0012343
Synonyms: Decreased plasma ferritin; Decreased serum ferritin; Low ferritin level; Reduced serum ferritin
Parent terms: is a Abnormal circulating ferritin concentration

Genes with this phenotype in their diseases (4):
- SLC30A10 (solute carrier family 30 member 10): Cirrhosis-dystonia-polycythemia-hypermanganesemia syndrome (ORPHA:309854, occasional)
- FTL (ferritin light chain): L-ferritin deficiency (OMIM:615604, 2/2); neuroferritinopathy (OMIM:606159, 3/13); Neuroferritinopathy (ORPHA:157846, very frequent)
- FTH1 (ferritin heavy chain 1): neurodegeneration with brain iron accumulation 9 (OMIM:620669, 3/5)
- GFER (growth factor, augmenter of liver regeneration): Congenital cataract-progressive muscular hypotonia-hearing loss-developmental delay syndrome (ORPHA:330054, frequent)
